# somatic muscle development

Organism: Mus musculus
Source: miEAA, miRPathDB GO Biological process mature

microRNAs (2):
mmu-miR-291a-5p, mmu-miR-291b-5p
